Set: chemical homeostasis (GO:0048878)
Species: Caenorhabditis elegans
Database: WormEnrichr library Coexpression Predicted GO Biological Process 2018
Set type: genes predicted for the term from their co-expression with genes already linked to it

Genes (179):
aagr-1, aagr-2, abt-4, AC3.5, ace-2, acl-7, acox-1.1, acox-1.4, acox-1.6, acox-3, act-5, acy-3, adt-2, alp-1, aman-3, amt-4, apy-1, asb-2, asp-2, B0303.11, B0395.3, bar-1, bas-1, bcat-1, bli-3,
C04E12.4, C05C8.7, C14H10.3, C18B2.5, C26B9.5, C31H5.6, C38H2.2, catp-5, catp-7, ceh-18, cnnm-2, coq-1, cpna-1, cpz-2, csq-1, ctl-2, ctsa-1.1, ctsa-2, ctsa-3.1, cyp-33C9, daf-22, daf-9, deb-1, dhcr-24, dhp-1,
dhs-28, dlk-1, dpyd-1, ech-5, egl-15, egl-8, eps-8, ets-4, F32H5.1, F35C8.5, F56F10.1, fat-6, fbl-1, fozi-1, fshr-1, fut-8, gas-1, gba-1, gcp-2.1, gly-5, gob-1, gon-1, gon-2, got-1.2, gpd-2,
gpd-3, gsnl-1, gta-1, gtl-1, haao-1, hacl-1, haf-4, haf-7, haf-9, him-4, hpd-1, inx-16, itr-1, K02F3.2, K02G10.5, K07E3.4, K12H4.7, kcc-1, kcc-2, kgb-1, klf-1, kmo-1, let-805, lev-11, lfe-2,
lin-18, lonp-2, lrp-1, mans-2, maoc-1, mca-2, mca-3, mlc-1, mlk-1, mlt-7, mrp-1, mrp-3, mxl-3, nas-37, ncr-1, nep-2, nhl-1, nhr-8, nhr-80, nhx-2, nhx-3, nhx-8, nhx-9, nkb-3, nspg-6,
oatr-1, pah-1, pat-12, pat-2, pbo-4, pck-2, pcp-1, pcp-2, pcp-3, pde-6, pept-1, pgp-10, pgp-3, prdh-1, prx-13, ptr-1, R07E3.1, sdha-1, slc-36.2, sma-10, sma-5, smp-2, snf-3, soc-2, spl-1,
sptl-1, srdh-1, strt-10, T04B8.5, T16G12.1, tax-6, tdo-2, tmem-135, trak-1, twk-34, unc-22, unc-52, unc-82, vab-19, vglu-2, vha-12, vha-16, vha-20, vha-6, Y16B4A.2, Y32F6A.4, Y32F6B.1, Y38F2AR.12, Y47G6A.5, Y70G10A.3,
Y7A5A.1, ZC190.4, zipt-13, zipt-2.1
